hyperekplexia
Mus musculus, Rat Genome Database disease ontology annotations

A nervous system disease characterized by an exaggerated startle response to sudden, unexpected auditory or tactile stimuli and hypertonia.

Identifier: DOID:0060695
Synonyms: congenital stiff man syndrome; exagerrated startle reflex; exaggerated startle reaction; hyperekplexias; Kok disease; startle disease
Parent terms: is a central nervous system disease; is a Muscle Rigidity
Child terms with annotated genes: hyperekplexia 1 (2); hyperekplexia 2 (1); hyperekplexia 3 (1); developmental and epileptic encephalopathy 8 (1); hyperekplexia 4 (1); Stiff-Person syndrome (8)
Evidence codes: IAGP association of genotype and phenotype; ISO sequence orthology

Genes annotated directly (6):
- Glrb (glycine receptor, beta subunit): ISO from ClinVar PMID:11929858
- Ctnnb1 (catenin beta 1): ISO from ClinVar PMID:10192393
- Ctsd (cathepsin D): ISO from ClinVar
- Slc6a5 (solute carrier family 6 (neurotransmitter transporter, glycine), member 5): ISO from ClinVar PMID:14622583
- Gphn (gephyrin): ISO from ClinVar PMID:12684523
- Glra1 (glycine receptor, alpha 1 subunit): IAGP from MouseDO; ISO from ClinVar PMID:10514101

Further genes annotated to more specific terms (5):
- Arhgef9 (CDC42 guanine nucleotide exchange factor 9)
- Atad1 (ATPase family, AAA domain containing 1)
- Hsd17b4 (hydroxysteroid (17-beta) dehydrogenase 4)
- Lama2 (laminin, alpha 2)
- Trak1 (trafficking protein, kinesin binding 1)
